# telomere morphology variant

Organism: Caenorhabditis elegans
Source: WormBase phenotype annotations

Animals exhibit variations in the sequence or organization of the components of the terminal region of its chromosome, (i.e. telomere, which serves to stabilize the chromosome) compared to control.

Genes whose perturbation gives this phenotype (1):
- pot-1 (Protection of telomeres homolog 1): (allele) WBPaper00044543

Identifier: WBPhenotype:0001674
Parent terms: is a chromosome morphology variant
